# inositol hexakisphosphate 6-kinase activity

Organism: Bos taurus
Source: Gene Ontology annotations
Aspect: molecular function
Evidence codes: IEA electronic annotation

Catalysis of the reaction: ATP + 1D-myo-inositol hexakisphosphate = ADP + 6-diphospho-1D-myo-inositol (1,2,3,4,5)pentakisphosphate.

Genes annotated directly (1):
- IP6K3 (inositol hexakisphosphate kinase 3): enables, IEA

Identifier: GO:0000831
Parent terms: is a inositol hexakisphosphate kinase activity
